terpenoid biosynthetic process
Rattus norvegicus, Gene Ontology annotations

The chemical reactions and pathways resulting in the formation of terpenoids, any member of a class of compounds characterized by an isoprenoid chemical structure.

Identifier: GO:0016114
Synonyms: terpenoid anabolism; terpenoid biosynthesis; terpenoid formation; terpenoid synthesis
Parent terms: is a terpenoid metabolic process; is a isoprenoid biosynthetic process
Child terms with annotated genes: diterpenoid biosynthetic process (11); triterpenoid biosynthetic process (2); tetraterpenoid biosynthetic process (1); geranyl diphosphate biosynthetic process (2); geranylgeranyl diphosphate biosynthetic process (9); trans, trans-farnesyl diphosphate biosynthetic process (2); dolichol phosphate mannose biosynthetic process (3)
Aspect: biological process
Evidence codes: IEA electronic annotation

Genes annotated directly (1):
- Fdps (farnesyl diphosphate synthase): involved in, IEA

Further genes annotated to more specific terms (25):
- Acat2 (acetyl-CoA acetyltransferase 2)
- Aldh1a1 (aldehyde dehydrogenase 1 family, member A1)
- Aldh1a2 (aldehyde dehydrogenase 1 family, member A2)
- Aldh1a3 (aldehyde dehydrogenase 1 family, member A3)
- Aldh1a7 (aldehyde dehydrogenase family 1, subfamily A7)
- Aldh8a1 (aldehyde dehydrogenase 8 family, member A1)
- Aox1 (aldehyde oxidase 1)
- Cyp1a1 (cytochrome P450, family 1, subfamily a, polypeptide 1)
- Dhrs3 (dehydrogenase/reductase 3)
- Dhrs9 (dehydrogenase/reductase 9)
- Dpm1 (dolichyl-phosphate mannosyltransferase subunit 1, catalytic)
- Dpm2 (dolichyl-phosphate mannosyltransferase subunit 2, regulatory)
- Dpm3 (dolichyl-phosphate mannosyltransferase subunit 3, regulatory)
- Ggps1 (geranylgeranyl diphosphate synthase 1)
- Hmgcr (3-hydroxy-3-methylglutaryl-CoA reductase)
- Hmgcs1 (3-hydroxy-3-methylglutaryl-CoA synthase 1)
- Idi1 (isopentenyl-diphosphate delta isomerase 1)
- Lss (lanosterol synthase)
- Mvd (mevalonate diphosphate decarboxylase)
- Mvk (mevalonate kinase)
- Pmvk (phosphomevalonate kinase)
- Rbp1 (retinol binding protein 1)
- Rdh10 (retinol dehydrogenase 10)
- Rpe65 (retinoid isomerohydrolase RPE65)
- Spatc1l (spermatogenesis and centriole associated 1-like)
